# MP_ABNORMAL_BRACHIAL_LYMPH_NODE_MORPHOLOGY

Organism: Mus musculus
Source: MSigDB 2026.2.Mm, Mammalian Phenotype Ontology

any structural anomaly of the lymph nodes located along the brachial vein that receive drainage from most of the free upper limb and send efferent vessels to the central axillary lymph nodes

Members (9):
- Ctnnb1 (catenin beta 1)
- Cxcl13 (C-X-C motif chemokine ligand 13)
- Cxcr5 (C-X-C motif chemokine receptor 5)
- Lta (lymphotoxin A)
- Ltb (lymphotoxin B)
- Map3k14 (mitogen-activated protein kinase kinase kinase 14)
- Nfkb2 (nuclear factor of kappa light polypeptide gene enhancer in B cells 2, p49/p100)
- Prkch (protein kinase C, eta)
- Tnf (tumor necrosis factor)

Exact source: MP:0005231
